Organism: Canis lupus familiaris
Source: Gene Ontology annotations
Aspect: biological process
Evidence codes: IEA electronic annotation

Genes annotated directly (3):
- NODAL (nodal growth differentiation factor): involved in, IEA
- SMIM43 (small integral membrane protein 43): involved in, IEA
- ZFP36L1 (ZFP36 ring finger protein like 1): involved in, IEA

GO term: mesendoderm development
The process whose specific outcome is the progression of the mesendoderm over time, from its formation to the mature structure. In animal embryos, mesendoderm development gives rise to both mesoderm and endoderm tissues.
Identifier: GO:0048382
Parent terms: is a anatomical structure development; part of endoderm development; part of mesoderm development
